GO term: interleukin-11-mediated signaling pathway
Species: Mus musculus
Database: Gene Ontology annotations
Description: The series of molecular signals initiated by the binding of interleukin-11 to its receptor on the surface of a target cell, and ending with the regulation of a downstream cellular process, e.g. transcription.
Identifier: GO:0038154
Synonyms: IL-11-mediated signaling pathway; interleukin-11-mediated signalling pathway
Parent terms: is a cytokine-mediated signaling pathway
Aspect: biological process
Evidence codes: IEA electronic annotation; ISO sequence orthology

Genes annotated directly (8):
- Cntfr (ciliary neurotrophic factor receptor): involved in, IEA
- Il11 (interleukin 11): involved in, IEA; ISO
- Il11ra1 (interleukin 11 receptor subunit alpha 1): acts upstream of or within, ISO | involved in, ISO
- Il11ra2 (interleukin 11 receptor subunit alpha 2): acts upstream of or within, ISO | involved in, ISO
- Il6ra (interleukin 6 receptor, alpha): involved in, IEA
- Il6st (interleukin 6 signal transducer): acts upstream of or within, ISO | involved in, IEA; ISO
- Jak1 (Janus kinase 1): acts upstream of or within, ISO | involved in, ISO
- Stat3 (signal transducer and activator of transcription 3): involved in, ISO
